Organism: Homo sapiens
Source: Alliance of Genome Resources disease annotations
Evidence codes: IAGP association of genotype and phenotype; IEA electronic annotation

Associated genes (3):
- VPS13A (vacuolar protein sorting 13 homolog A): implicated via orthology, IEA based on VPS13 (Sce)
- VPS13B (vacuolar protein sorting 13 homolog B): implicated via orthology, IEA based on Vps13b (Mmu) | implicated, IAGP
- VPS13C (vacuolar protein sorting 13 homolog C): implicated via orthology, IEA based on VPS13 (Sce)

Disease: Cohen syndrome
A syndrome characterized by facial dysmorphism, microcephaly, truncal obesity, impaired intellectual development, progressive retinopathy, and intermittent congenital neutropenia that has material basis in homozygous or compound heterozygous mutation in the VPS13B gene on chromosome 8q22.2.
Identifier: DOID:0111590
Synonyms: CHS1; COH; COH1; hypotonia, obesity, and prominent incisors; Norio syndrome; obesity-hypotonia syndrome
Parent terms: is a autosomal recessive disease; is a intellectual disability; is a microcephaly; is a myopia; is a syndrome; is a Muscle Hypotonia; is a Developmental Disabilities; is a obesity
